Organism: Mus musculus
Source: Alliance of Genome Resources curated wild-type expression
Aspect: anatomical structure

Genes expressed here (6):
- Bmp4 (bone morphogenetic protein 4): (TS19, knock-in reporter) PMID:16517216
- Fgf8 (fibroblast growth factor 8): (TS15, RNA in situ) PMID:7768185
- Foxi3 (forkhead box I3): (TS15, RNA in situ) PMID:24650709
- Hoxb1 (homeobox B1): (TS15, RNA in situ) PMID:1983472
- Hoxb5 (homeobox B5): (TS16, immunohistochemistry) PMID:1292750
- Prrx2 (paired related homeobox 2): (TS19, knock-in reporter) PMID:9729491; (TS15, knock-in reporter) PMID:9729491

Structure: 3rd branchial groove ectoderm
Identifier: EMAPA:16582
Parent terms: is a branchial groove ectoderm; part of 3rd branchial groove
